# Usf1 (upstream transcription factor 1) (part 2 of 2)

Organism: Mus musculus
Source: TFLink, small- and large-scale evidence

Targets, continued:
Mgat4a, Mospd2, Tmem222, Ifi27, Ddit4, Zmynd15, Ung, Sec24c, Mrps6, Npdc1, Adam10, 1600014C23Rik, Prss38, Cnot1, Tnfrsf1a, Cth, Psap, Mccc1, Zfp563, Pds5a, Tagln2, Vps72, Rnaseh2c, Srek1ip1, Tfrc,
Chchd2l2, Pmm2, Trmt5, Usp28, Rxfp4, Rapsn, Tmc8, Piwil4, Chtf8, Rab3a, Vdac2, Aif1l, Hoxa9, Atxn7l2, Zfp128, Rbm48, Lamtor1, Mcm7, Zfp120, Otud3, Hlcs, Pknox1, Polr3a, Imp4, Irak3,
Batf2, Snrnp25, Carmil1, Narf, Fam117a, Ehmt2, Hsf2, Prkg1, Mief2, Bcl2l1, Fkbp2, Rad51d, Ptp4a1, Cbr4, Sik3, Nat9, Slc26a2, Nelfb, Lin54, Leprot, Engase, Coq5, Rasal3, Mfsd12, Epb41l1,
Ocel1, Polr3e, Nfu1, Rhbdd3, Slc38a5, Uck2, Arl3, Fbxo31, Lamp2, Aox4, Jmjd4, Wtap, Copz1, Ap3s1, Serf2, Syngap1, Herc1, Usp32, Lgr4, Epb41l4b, Trappc13, Zfp719, Med31, Urb2, Gckr,
Cacna1s, Gm26965, Krr1, Calr3, Ppif, Arhgap45, Tsc1, Alyref, Iqgap2, Atp6v1c1, E2f3, Naga, Tubb4b, Eif5, Tmem106b, Taf4b, Rgs3, Lyplal1, Vps11, Cradd, Cpsf6, Hoxb8, Egfl7, Sclt1, Arf4,
Zfp346, Fastkd2, Cnot4, Hnrnpf, Pwwp3a, Cdca2, Zfp709, Stmn1, Sgpl1, Rpl31, Pxt1, Clstn3, Mapk1, Hsf3, Catspere2, Syp, Surf1, Akt1s1, D2hgdh, Ifrd1, Aurka, Nars2, Itgb5, Dnajb11, Tbc1d31,
Rmdn3, Wdr6, Bub1b, Parp6, Vasp, Dscam, Intu, Gnl3l, Ndufs7, S100a10, Dph3, Ap1m1, Xrra1, Nucks1, Runx2, Tmeff2, 4930447C04Rik, Eif2s2, Ddx56, Tle5, Sdhc, Btg3, Fancf, Rbm34, Otop1,
Uspl1, Dok5, Nup93, Dad1, Aen, Gtpbp6, Phkg1, Garem2, Mymx, Slc25a51, Srsf5, Fbxw4, Cox8b, Tada2b, Ush1c, Mrps31, Rchy1, Myo9a, Ndufs3, Mrpl22, Fas, Adipor1, Skic3, Snx5, Tob1,
Man1c1, Dpp7, Tln2, Drc4, Hps4, Get4, Tm7sf2, Psapl1, Ctdsp2, Zfp956, Rnasek, Cryzl2, Flt4, Slc26a6, Litaf, Rgs12, Prps1l1, Mdc1, Srp19, Hsp90aa1, Ston1, Psme4, Senp3, Trappc4, Zfp87,
Atxn7l1, Kcnj4, Bglap2, Wars1, Stard13, Rab6a, Gnb2, Ilkap, Lztfl1, Ccnh, Cnot11, Tjp3, Pum3, Ssr1, Tmem123, Fdps, Polr3gl, Pfkfb2, Abtb3, Arfgef2, Rlim, Mtfr1l, Dcun1d1, Crem, Zmynd8,
Atp10a, Rtf1, Nacc2, Cd2, Tars1, Wee1, Lonrf3, Srgap2, Msl3, Utp4, Wdr17, Npat, Camk2n2, Hp1bp3, Rpl11, Txnip, Depp1, Nos2, Sdc1, Slc25a31, Selenoi, Stt3a, Mrpl30, Lpin1, Cfdp1,
Ube2c, Sbf1, Alkbh4, Dclk1, Gtf2ird1, Rpn1, Npas2, Canx, Mrpl16, Dtx3, Lefty2, Msantd2, Fundc2, Txndc16, Wdcp, Cebpa, Aff4, Nckipsd, Rtbdn, Dusp19, Gm5084, Gcc2, Tpm3, Ctnnd1, Slc4a1ap,
Scx, Smim12, Hcfc1r1, D16Ertd472e, Tent4a, Txndc9, Hs3st3a1, Pilrb1, Hs2st1, Jmy, Mettl23, B3gat3, Tsc22d4, Stambpl1, Gcdh, Dph2, Timm9, Zpr1, Mrpl21, Ctsd, Tnks2, Mrps26, Glrx5, Lrrc59, Rab40c,
Zcwpw1, Zp3, Lrif1, Kcnk5, Pdx1, Rnf138, Rps11, Chst8, Srp9, Sobp, Qtrt2, Aldh3a1, Gm21992, Rangap1, Phgdh, Lemd2, Ndufa9, Banp, Atp6v1g2, Bex2, Serp1, Synj2bp, Suv39h1, Ciart, Adss1,
Atp13a4, Gzmm, Mapkapk3, Tmed2, Prelid3b, Zhx2, Mettl17, Ccng2, Zfp655, Tmem64, Ergic2, Wdr62, Pex1, Hcfc2, Dmpk, Creg1, Tmem14c, Abcf2, Pgm1, Tbc1d7, Eno2, Vps13a, Chd4, Mlana, Aig1,
Myo18a, Spart, Jpt1, Bnip3l, Mtx3, Tcf4, Sugt1, Trim12c, Dock1, Rasa3, Map2k3, Lgals1, 1810062G17Rik, Abca8a, Laptm4b, Acot4, Eif2s1, Otulin, Zbtb24, Coa3, Foxp4, Aqp8, Trim37, Il1r2, Cotl1,
Ttll11, Mcts2, Ddn, Mtm1, Rnf115, Brat1, Efcab14, Ighv11-1, B4galt7, Dynlt4, Qdpr, Phf3, Lrrc9, Selplg, Rhoc, Mthfr, Or1e1f, Atf2, Ppfia4, Fam193b, Tusc2, C1rl, Chpf2, Kat14, Smarca4,
Ubl5, Cerkl, Thap11, Mrrf, Prss45, Utp18, Mdn1, Fastk, Ampd2, Adh5, Mt2, Slc30a3, Wdsub1, Nol4, Vgf, Hsdl1, Pde6d, Gusb, Spred3, Fbxl6, Tg, Ap2m1, Dpp8, Atf6b, Lrrc8a,
Bst2, Kcnab1, Eya1, Herpud2, Xpo6, Ralgapa2, Txnl1, Cers5, Prepl, Zfp946, R3hcc1l, Wipi1, Rhno1, Trappc5, Gtpbp2, Bub1, Synpo, Spsb3, Cited2, Acadvl, Eif3f, Tnfrsf8, Tmub1, Rarg, Ptch1,
Kpnb1, Agap3, Selenos, Znrf3, Vegfd, Gsk3b, Rnf208, Phf5a, Fgfr1, Mphosph10, Shpk, Cwc27, Cyba, Slc43a1, Washc4, Rabgef1, Rad1, Fnip1, Klhl8, Aebp2, Orc5, Mtbp, Sfxn2, Kif17, Sgta,
Pola2, Gm26920, Mcoln1, Rap1gap, Oxsr1, Capzb, Nvl, Upf3b, Lss, Tbpl1, H2-T13, Zfp335, Opa1, Mtf2, Fabp3, Pla2g2e, Mogat1, Ccz1, Gpr146, Zfp646, Cbr3, Slmap, Cep104, Tmem41b, Dym,
Carf, Mical3, Rgl1, Vwa5a, Gpr176, Gstp2, 2700049A03Rik, Plxnb3, Mettl27, Pgf, Gm21738, Taok3, Ccdc126, Ccdc73, Mtr, Polr1a, Casp7, Cdkl3, Camk2d, Grid1, Sil1, Slc6a15, Klf9, Supv3l1, Nek2,
Hbp1, Zfp639, Tmem179b, R3hcc1, Slc38a10, Uqcrq, Derpc, Rida, Osbpl3, Usp5, Rab3il1, St6galnac6, Znrd2, Lrrc58, Siral2, Nipa1, Dusp4, R3hdm1, Zfp148, Arfrp1, Tbc1d13, Pex11b, Tlr9, Nat10, Plaa,
M6pr, Metap1d, Diablo, Fndc3a, Gm43738, Gm21974, Ppp2r2b, Adam18, Rnf185, Ankrd28, Pcgf1, Aspscr1, Ywhab, Cyb561, Adora3, Crls1, Tcerg1, Dtymk, Ccdc187, Abcc4, Vps35, Uba6, Lyl1, Mettl21a, Mycbp2,
Ermp1, Mtmr6, Iqsec1, Dcp1a, Abhd4, Hlx, Mib2, Foxo4, Rb1cc1, Tomm6, S100a6, Uap1, Adamtsl4, Dhtkd1, Lin28a, Cyhr1, Phf19, Rcor1, Tmem100, Nrdc, Pdp2, Mrps21, Gem, Sfi1, Rab24,
Lonrf2, Tmem25, Armcx2, Abca8b, Arid3a, Slc25a1, Pigg, Cyp39a1, Cdt1, Sec22b, Ubap2, Gabpb2, Atg5, Tle3, Prdx6, Endou, Npc1, Ttc1, Cdk5rap2, Hdac5, Ppp2r5b, Ttc33, Pecr, Gdpgp1, Tinagl1,
Fundc1, Mrps14, Seh1l, Ttc39c, Prok2, Kbtbd8, Vps26c, Pced1a, Ezh1, Map6, Rpl38, Opa3, Depdc1b, Glb1, Gtf3c4, Zbtb2, Mns1, Mal2, Tmem94, Mbd6, Cluh, Mapkap1, Psmd11, Wwox, Hnf1b,
C1qbp, A430033K04Rik, Fam167b, Macrod1, Psma8, Adamts3, P2rx6, Slc25a40, Rbl2, Sh3gl3, Smpdl3b, Mtg2, Rspry1, Zp1, Epn1, BB014433, Wipf2, Mrpl1, Ddhd1, Rabl6, Ankrd12, Rad9a, Garem1, Btbd19, Brd2,
Slc4a5, Zkscan5, Uso1, Cisd3, Dusp12, Pttg1ip, Arsa, Kifbp, Mak16, Ttc32, Gstm1, Socs3, Ppp1r12b, Abcd4, Commd3, Poc5, Oprd1, Ccm2, Frg1, Rasal1, Serinc1, Scrib, Pfkfb3, Ang, Zscan20,
Rbm19, Coro7, Mta2, Tnni1, Arpc5l, C2cd4a, Gtf3c5, Csnk2b, Hmg20a, Rusf1, Npcd, Abcg8, Cd7, Ptp4a3, Fras1, Abhd17b, Rnf14, Hspa8, Frat2, Ccp110, Morn1, Hic1, Foxj3, Ubxn1, Dusp13,
Aqp5, Cd68, Uhrf2, Cep63, Tyw2, Erlin1, Auts2, Mrps9, Trmt9b, Dok4, U2surp, Prss44, Hoxd13, Kdm2b, Sdr9c7, Fbxo48, Poldip3, Septin8, Rbm28, Rmi1, Map1lc3b, Actn2, Gabarapl2, Dusp1, Zmiz2,
1700003F12Rik, Marchf9, Bbc3, Zfat, Wdr36, Txlng, Nol9, Atp13a3, Ccnd3, Rc3h2, Echs1, E4f1, Nrde2, Fuca2, Chmp2a, Sez6l2, Ociad2, Glul, Sumo3, Hmox1, Hlf, Thap4, Hormad1, Tgfbrap1, Tbcel,
Elovl4, Olfm4, Actb, Psmd1, Tmem120b, Mef2d, Armcx4, Tm9sf5, Rpl19, Zmynd19, Cited1, Fance, Lrrc32, Isg20l2, Gm10941, Ly75, Lhpp, Sertad2, Atp6v1g1, Tex101, Six2, Defb19, Gadd45g, Gga1, Synj2,
Lrfn4, Dhx35, Wipf1, Zbtb11, Csrnp3, Llgl1, Dmac2, Slc36a1, Chchd1, Bola1, Hip1, Plekha4, Rps19, Nr5a1, Abcg4, Eloa, Dazl, Cpt1b, Cdca7, Pdk2, Ccdc62, Ppard, Fn3k, Furin, B230307C23Rik,
Ncoa6, Nsmce1, 4921504E06Rik, Rnf40, Igf2bp2, Abcb8, Herc4, Zfp365, Nt5dc3, Eif1b, Atp5f1d, Dhcr7, Dhx37, Spag9, Ciapin1, Rps3a1, Ubb, Aqp7, Nelfe, Zhx3, Gata3, Sugct, Ifitm2, Hoxb6, Nr2c2,
Zfp839, Cplane1, Islr, Myo10, Snx14, Ltbr, Ntmt1, Atp8b3, Nop56, Bbs1, Neurl2, Tmem116, Pdlim5, Cmtm6, Ndufaf4, Smim29, Arl1, Gm9961, Abca13, Crb2, Nasp, Gm28308, Lman2l, Gm10717, Eif5a2,
Cd244a, Irak1bp1, Atg4a, Rwdd3, Casp2, Rrm1, Hspa9, Surf6, Stc2, Ndufb5, Appbp2, Chac1, Drc8, Bbof1, Dctn2, Tspo2, Zfp668, Dipk2a, Sergef, Irs1, Trav4-4-dv10, Rmc1, Lemd3, Ccs, Ceacam2,
Taf8, Ipo5, Bcl7c, Zfp644, Dync1h1, Zcchc14, LTO1, Slirp, Rpl8, Hoxd1, Abi3, Atpaf1, Phlpp1, Osbpl9, Dazap2, Tsen54, Fst, Irf1, Klf7, Ndufb3, Tex50, Dcaf15, Las1l, Cyp2u1, Mblac2,
Polr3d, Gtf3a, Zbtb9, Abca2, Nat8f1, Myf5, Selenof, Plekha1, Clcn6, Apoo, Rnf157, Plgrkt, Gatad2b, Setd6, Gm10720, Fbxo30, Zc2hc1c, Mfap1a, Abhd10, Gfpt1, Tomm40, Myl4, Slc7a2, Timm10, Scaf1,
Nbr1, Adamts13, Scrt2, Lsm5, Gpd1l, St3gal4, Zfp207, Srrm2, Med13, Zfp68, Dcaf13, Ccdc120, Tcof1, Neurl1a, Calr, Wdr83, Mex3d, Gng3, Ank3, Pms2, Calm2, Nr1h2, Vamp1, Slc12a9, Ms4a19,
Cops7a, Rad51ap1, Prelid3a, Zfp62, Zfp704, Set, Ccdc43, Hdgf, Armcx3, Lmbrd2, Kcnab2, Swt1, Insig2, Tceal5, Eif4e2, Btrc, Asb16, Srebf1, Stk17b, Epb41l2, Calcoco1, Lrrc14b, Gna13, Ccnyl1, Serpine1,
Pik3cd, Rabgap1, Tafa4, Cops4, Amz2, Eftud2, Atxn10, Pop4, Cirbp, Gorasp2, Krtap4-25, Gns, Shcbp1l, Dusp15, Trdj1, Rrp15, Rbbp5, Casp9, Cep120, Syt2, Plk3, Morc2a, Grpel2, Fbxw2, Plekho1,
Hyou1, Yy1, Xpnpep3, Elf2, Ssmem1, Acy1, Pcmtd2, Tom1l1, Rps6kb1, Tmem131l, Pdia2, Atp5mc2, Insig1, Afap1, Polr1b, Gale, Proser1, Cbx5, Recql, Anxa7, Dr1, Mb, Ssc5d, Iqcf3, Rpf2,
Prdx5, Card10, Slc39a8, Mbd5, Arid4a, Gls, Zfp597, Ramp2, Thoc1, Nfkbiz, Sri, Slc11a2, Btc, 2810408A11Rik, Slc35f6, Tapbp, Anapc7, Thra, Wwp2, Jmjd1c, Tmco4, Eri3, Gtf2f1, Gnb1, Mindy2,
Samd15, Ttc27, Slc25a3, Mrpl17, Slc38a9, Tle4, Xrcc1, B9d2, Agtrap, Pla2g6, Srsf2, Fam193a, Klc4, Pim3, Cnpy3, Cad, Acaa2, Akt1, Ndufaf2, Rnf187, Cox4i1, H2bc18, Kat7, Tmem237, Tmcc2,
Tm9sf4, Prpf40b, Prxl2c, Cog3, Arf1, Trappc6a, Tns3, Calhm6, Dclre1c, Pnrc2, Prxl2b, Vkorc1, Napa, Zfp81, Med4, Eef1akmt3, Zfp819, Actr3b, Slc3a2, Tmem69, Zfyve26, Cenpn, Zfp36l1, Ube2w, Itsn1,
Chaf1b, Scrn1, Jup, Spag7, Plekhf2, Tmem258, Rnf125, Nfx1, Atxn2l, Gclc, Marchf5, Zfr2, Cdc42, Hax1, Ubap2l, Cfl1, Hoxa4, Zfp944, Erv3, Snw1, Acot6, Smcr8, Gyg1, Mfsd1, Mpv17l,
Kpna2, Camk2a, Tssc4, Runx3, Ppp1r15b, Pard6a, Ceacam20, Arl4d, Rars1, Papss1, Gak, Usp35, Stk31, Psmg3, Dnase2a, Derl3, Gfm1, Ext2, Rab11fip3, Akap1, Inpp4b, Birc5, Cep295, Pdcd4, Enc1,
Stoml2, Gpr55, Cep128, Gm49948, Larp1b, Popdc2, Mtres1, Zfp141, Hspg2, Axin2, Lcp1, Tpbgl, Rangrf, Zfp933, Chka, Atp6v1b2, Lrrc18, Pinlyp, Cdca3, Kcns1, Dusp3, Nupr1, Tmprss11d, Jkamp, Fam180a,
Ubfd1, Fam227b, Tpra1, Ets1, Spsb1, Rad21, Angptl2, Dpy19l4, St13, Rab27a, Cln3, Wdfy4, Anapc11, Arhgap19, Bola2, Arsg, Cfap299, Lta4h, Hsd17b12, Septin5, Repin1, Jtb, 2210418O10Rik, Heca, Acsl3,
Cdc25a, Snx1, Gm13283, Kdm3b, Pitrm1, Ift88, Wdr77, Iqcf6, Vma22, Ubald2, Srfbp1, Rheb, Fam171b, Eef2kmt, Slf2, Rpl27, Tspan31, Gm7008, Armcx6, Zfp667, Smpd2, Rgs10, Foxk1, Ccdc159, Gprasp3,
Bicc1, Sumf1, Gm14137, Stk40, Shcbp1, Taf5l, Dusp26, Tmem33, Zmpste24, Rrp8, Zfp653, Ngdn, Qki, Pold2, Mapre1, Txlna, Xndc1, Adck5, Cnr2, Pla2g5, Ttc4, Fscn2, Rxrb, Akt2, Fa2h,
Rint1, Rfx5, Lancl1, Smim19, Gm10642, Mlxip, Sgms1, Gstp3, Galt, Lsg1, Chchd6, Sirt1, Taf11, Axl, Hps1, Mef2a, Cenpt, Atp5mc1, Apc, Rbm46, Mbd4, Gm26938, Krtcap2, Iqgap3, P2ry2,
Gzmk, Dact3, Moap1, Pus7, Pak1ip1, Ccdc90b, D17H6S53E, Exoc7, Zfp473, Zfc3h1, Lipg, Fnbp4, Ppt1, Trim23, Fdx2, Rad54b, Arf5, Sft2d2, F930015N05Rik, Kbtbd2, Tob2, Cic, Lonp1, Lingo3, Alg1,
Lrrc39, Isoc2a, Ptma, Clcn7, Galr3, Acot13, Tsku, Cenpp, Fbxo33, Uchl5, Mdh2, Spout1, Gga2, Utp23, Gcsh, Tssk3, Cul5, Egf, Trim47, Brpf3, Otub1, Cap1, Sap25, Tbc1d15, Kdm4b,
Rasgrp2, Tctn3, Ttf1, Aldoc, Endog, Dip2b, Mtf1, Htr2b, Aco2, Dcakd, Scd4, Stx18, Ptpn21, Tmem126b, Slc2a3, Crb3, Tmie, Ube2d3, Rnf130, Tmigd3, Mpv17, Ier3ip1, Atp6v0a1, Taf15, Rev1,
Lamp1, Ap3b2, Slc25a5, Gm11168, Sco2, Vwa8, Med27, Vps51, Fgf21, Ankrd7, Mlph, Gstt2, D430019H16Rik, Tmem238, Msx1, Fbxl19, Lama5, Psmd13, Scly, C1d, Nup85, Fbxo46, Spry4, Ldhal6b, Acap3,
Cdk2, Tulp3, Alkbh5, Sucla2, Spata18, Hdhd3, Pabpc1, Daglb, Rrp1, Rbm15, Ssbp3, Or9q1, Coprs, Nudt16l1, Supt4a, Tmppe, Fut2b, Rmnd1, Pex26, Atp5pb, Ftsj3, Arfgap3, Gbp6, Slc18a1, Slc23a4,
Cxcl1, Acp2, Ccnl2, Gba1, Spcs3, Slc16a1, Ccdc150, Cdkn1b, Aip, Nfe2l1, Epo, Rlf, Aanat, Fbxo27, Telo2, Poc1b, Clhc1, Uqcc6, Atic, Ankrd13d, Eif4a1, Cdk10, Farp2, Brox, Cdk7,
Lin28b, Snx13, Slc9a1, Klf16, Mamdc4, Dapp1, Lrrn4cl, St3gal2, Zcrb1, Ncbp2, P2rx4, Tmod3, Tmem126a, Gm21985, Csde1, Ifnar1, Dnal4, Lrrc45, Gan, Ash2l, Sema3e, Noc2l, Hes2, Bckdha, Ttc12,
Ino80c, Nkx2-6, Faxc, Utp25, Cacna1a, Ldlrad2, Adpgk, Pcyt2, Ubqln4, Paxx, Gpr153, Ndufa7, Socs2, Osbpl5, Fam3c, Akr1b10, Enoph1, Lbhd1, Spaca9, Slc38a3, Rusc2, 4930524J08Rik, Usp20, Hsd17b8, Slc25a12,
Arl5b, Cdc50a, Pcyox1l, P4hb, Pnldc1, Vps50, Parp11, Rpl26, Cfi, Frmd4a, Hsd17b14, Pgd, Ms4a20, Rimkla, Pacc1, Adamtsl5, Eml4, Gm42791, Fbxo7, Cgn, Osbpl6, Ttc16, Atp1a1, Alpk2, Cdk5rap3,
Col1a1, Ncam1, Exph5, Stam2, Sac3d1, Pheta1, Dpm2, Rpf1, Trpc4ap, Dcaf5, Nob1, Mpv17l2, Utp14a, Mtmr3, Trdv5, Psma4, H3c2, Hyal2, Dgkq, Fibp, Ndufs1, Lfng, Clcn2, Ep300, Opn1sw,
Zbtb6, Nabp1, Zdhhc12, Zfp84, Lmo7, Ccdc186, Cacna1b, Cgrrf1, Myl6, Trim40, Nrarp, Tdrp, Mpzl1, Smim14, Stx1a, Gorasp1, Acox2, Sirt3, Brpf1, Nup133, Gpr149, Ap5m1, Pfkm, Tmem135, Gucy1a2,
Tfip11, Kif24, Abhd12, Dnmt3a, Slc20a1, Ube2t, Cfap251, Nnat, Slc17a5, Nfib, Atf1, Togaram1, Als2cl, Map3k9, Mat2b, Ilf3, Zbtb49, Mapk3, Zfp747l1, Gsn, Nr1d1, Sar1a, Commd4, P4ha2, Ndufa6,
Ate1, Prex1, Dnajc3, Zfp866, Ap5z1, Eif6, Plekhg4, Cert1, Hycc2, Naa35, Ccdc136, Tomm7, Wdfy2, Rorc, Tmem278, Hmg20b, Capn7, Pkn2, Nol6, Abcb10, Ran, Bdh1, Stau1, Clns1a, Tesk2,
Gla, Hmx2, G6pc3, Mrpl13, Rpain, Cnnm1, Nr2e3, Rnf7, Washc2, 6030498E09Rik, Rps2, Dus1l, Bola3, Cnksr1, Armc9, Arl6ip1, Tpt1, Stra6, Zfp729a, Pex5, Gpsm2, Snx21, Glyr1, Sall4, Mepce,
Lypd1, Ss18l1, Mknk1, Arfgap2, Smad4, Tnip3, Galk2, Ostm1, Ephx1, Alkbh3, Pla2g12b, Rab20, Amdhd2, Rprd2, Rnf121, Exosc1, Vps16, Cxcl9, Aldh6a1, Nme5, Klhl28, Prpf39, Zc3h14, Pias4, Rbm8a,
Elapor2, Rplp2, Ppil1, Ntn3, Pcsk4, Plk5, Apbb2, Usp48, Abhd17a, Bptf, Zfp995, Dhx29, Cyth2, Hrh1, AW146154, Cyp1a1, Lasp1, Siglech, Clta, Aatk, Rnf10, Derl1, Hmgn2, Hnrnpa3, Arsk,
Zbtb43, Arhgap27, Nfkbib, Eef1g, Top3a, Itpr2, Ctxn1, Catsper2, Pde4a, Efl1, Rps14, Glrx2, Atf7ip, Gfus, Hoxc11, Sertad4, Add2, Zfp280b, Trappc3, Nagpa, Gps2, Tmed8, Tbc1d20, Rgs7, Cd164,
Hdhd5, Tbc1d14, Ssbp1, Tnfrsf14, Kiaa1522, Aqp3, Cracd, Maf1, Htr4, Hspe1, Tmem161b, Plcg2, Ddx50, Nxf2, Vps37a, Galnt6, Cops6, Gid4, Prrc2c, Ikbip, Fut4, St7, Glmp, Lrrc74b, Gadd45b,
Mlh3, Sdhaf2, Gm49486, Tmed10, Dnph1, Phip, Mpp7, Stk25, Mmp9, Ctss, Zbed4, Tmem232, Dap, Tsacc, Polq, Prkab2, Stat5a, Armc6, Myo7a, Chmp1b2, Zglp1, Nap1l1, Whamm, Zfp820, Dcun1d4,
Slc7a14, Arhgap15, Man1b1, Thap1, Atosb, Ccser2, Slc35a5, Arhgef16, Cdca5, Hsph1, Hs6st1, Syne3, Bcar3, Kcnk3, Sh3gl1, Map2k7, Zer1, Ankrd55, B3gnt2, Nphp4, Itpripl2, Blcap, Trip4, Top3b, Ralgds,
Ptov1, Fbxo32, Trim2, Polr3c, Hnrnpu, Cp, Sec24a, Cdh15, Rps21, Ripor3, Susd6, Zbtb20, Irf9, Prkag2, Ciita, Actn3, Lias, Gm10719, Aplp2, Osbpl2, Mtmr1, Samd8, Fam168a, Rad50, Mink1,
Nacc1, Saysd1, Stmnd1, Ren1, Gnpda1, Rbbp6, Mogs, Ndufaf5, Gpd2, Ppa1, Gen1, Mtmr2, Zmynd12, Dtwd2, Ppm1h, Gm20390, Tceal8, Galns, Rab11fip2, Nploc4, Lsm10, Pigs, Gnptg, Stxbp3, Shank1,
B4galt5, Ppef1, Cyren, Ccnt1, 6430548M08Rik, Sdf4, Lrrc8d, Zfp696, Pde4dip, Asb8, Clca3b, Ighv5-15, Erp44, Phlda2, Ark2n, Col18a1, Sapcd2, Klhl20, Tchp, Med28, Kank1, Ralgapa1, Nsfl1c, Slc30a7, Siah1b,
Bcl9l, Fhit, Txnl4b, Susd1, Tmbim4, C1qtnf2, Dnajc11, Caprin1, Cuta, C1qtnf12, Sgo1, Nanp, Tmem181a, Cacul1, Laptm4a, Bmp4, Trim25, Entpd6, Ndufaf7, Nub1, Eny2, Abcb6, Fxyd2, Snrnp200, Zfp7,
Noc3l, Rapgef3, Mettl25b, Nuak2, Osbpl8, Thap2, Map2k4, Tbkbp1, Gm10644, Ppp1r3b, Cdh13, Cdc16, Pctp, Acap2, B3gnt7, Krtcap3, Agk, Cenpx, Unc5cl, Wnk2, Arx, Vcpkmt, Skic8, Slc25a53, Dhx38,
Ifi35, Cdkn2c, Gm5113, Astn1, Tvp23b, Clp1, Spib, Syt14, Rpl32, Lst1, Sycp1, Mrpl52, Gm5444, Tiprl, Ndufb7, Chsy1, Coq10b, Zcchc2, Atp6v1d, Asb3, Snrnp35, Lamtor2, Cflar, Abcb1b, Cerk,
Swi5, Fbxl2, BC049762, Hmgn3, Mrto4, Kcnn4, Zfp444, Il6ra, Mindy1, Capza2, Enkd1, Mfhas1, Dvl2, Dnajc13, Mbnl1, Adgrl3, Hk2, Ilk, Stx4a, Esrrb, Rhobtb2, Ccdc91, Otos, Nit1, Dbi,
Gpsm1, Adat1, Erlec1, Srsf3, Bri3, Frmd5, Nsun6, Ubtd1, Myo1f, Tcte2, Atp8a1, Xpnpep1, Fabp4, Lrrc27, Slc6a19, Tspyl3, Tsga13, Cdc40, Lekr1, Chmp3, Kptn, Wdr11, Scn5a, Ranbp2, Gch1,
Hcfc1, Klf13, Nudt2, Akip1, Amz1, Sf1, Skic2, Pgbd5, Plcxd1, Serpinh1, Rab5b, Zfp462, Nup42, Bdh2, Cpsf3, Nherf1, Oaf, Triap1, Tmem156, Stat3, Rrs1, Mapre2, Camkmt, Mybbp1a, Chrng,
Drc3, Emc1, Cyb5d1, Gtf2ird2, Nudt21, Tex264, Uvrag, Arv1, Thop1, Snx20, Tceanc2, Galnt7, Vps35l, Dohh, Pias2, Acp5, B3gnt9, Crisp2, Patj, Cdk5r1, Tlcd3a, Nmnat2, Gnaz, Hnrnpab, Tmem43,
Gtpbp3, Ugdh, Mafk, Pmaip1, Uvssa, Lrfn2, Vrk1, Mapda, Qtrt1, Gdf1, Cytip, Dab2, Zfp202, Preb, Haus7, Ect2l, Tomm5, Camta1, Sec16a, Thbs4, Cand1, Mis12, Cry1, Pif1, Serpinb6c,
Scube3, Ctsa, Retreg3, Cib1, Slc75a1, Usp9x, Micu1, Acin1, Fen1, Nxt1, Rsad1, Grb2, Eif3k, Ints9, Ap1b1, Cep85, Atp6v0a4, Timm50, Myh10, Rnf146, Ogdh, Cdk4, Twf1, Srd5a3, Med26,
Kcp, Spcs2, Pfas, Marveld3, Tor1aip1, Pigp, Trmu, Ubxn2a, Celf2, Tmem11, Irf7, Maskbp3, Glrp1, Vps4a, Slc6a8, Avpi1, Adamts6, Sh2b3, Pard6b, Pgam5, Mob4, Fbxl5, Uqcc2, C1qtnf1, Eif1,
Gaa, Crebl2, Itgb2, Phf20l1, Nkain1, Nudcd3, Mcm2, Hoxa2, Tcp11, Lrrc3, Ubl4a, Cox18, Nek7, Zbtb17, Thnsl1, Vma12, Cwf19l2, Trmt112, Saxo2, Ptpdc1, Gbp10, Dao, Eif5b, Mcm8, Aurkaip1,
Taf6l, Hbb-bs, Tppp2, Anxa11, Slc25a32, 7530416G11Rik, Gatb, Nt5c, Slc19a1, Noc4l, Pet117, Mllt1, Atp6v0d1, Pnpla2, Dipk1b, Cdv3, Itgb4, Prkg2, Tbccd1, Tcea2, Pxylp1, Tbc1d10a, Exoc5, Fzd5, Pou2f1,
Sestd1, Ttk, Ppp6r1, Cebpd, Agtpbp1, Gpn3, Lrp3, Mmachc, Sox6, Parp2, Septin7, Stxbp5, Gatc, Atp6v1h, Plcg1, Prorsd1, Rpe, Cdyl, Igf2r, Rdh13, Ece1, Zfp296, Bcas2, Agtr1a, Leng8,
Txndc12, Rfc1, Bcl9, Gpr3, Dph1, Lrig3, Ugt3a1, Hoxb4, Hsf1, Sgpp1, 6430550D23Rik, Erlin2, Ino80b, Naa50, Pramex1, Igfn1, Golgb1, H2-M10.1, Csf1, A930002H24Rik, Zfp65, Ube2i, Akr7a5, Slc25a36, Rusc1,
Trub2, Hoxd3, Hnrnph3, Ubox5, Pdlim4, Sptbn4, Rfc4, Pnpla6, Trbc2, Nabp2, Tmem70, Slc10a6, Ccnj, Fasn, Heatr3, Bop1, Slc25a10, Tns1, Cox5a, Hmgb1, Thoc6, Ric8b, Ikbkb, Bdnf, Rexo2,
Khk, Ppp1r8, Capn15, Yipf5, Dact1, Nsun5, Ormdl3, Ccdc146, Prdm15, Atpaf2, Wasf1, Kif2c, Nsmce4a, Cnpy4, Hus1b, Abhd16a, Izumo1, A930003A15Rik, Utp3, Sohlh1, Ascc3, Chst12, Nexn, Commd9, Senp5,
Trim41, Snca, Cecr2, N4bp2, Cdkn1c, Bub3, Dzip1, Lrriq4, Wdr19, Sf3b4, Slc37a3, Pus1, Dnajc4, Ippk, Lmtk2, Aldh2, Pf4, Wls, Herc3, Cry2, Ugt1a6a, Zfp947, Ncbp3, Selp, Rasa2,
Krt19, Celsr3, Ccdc116, Rpl10, Ttc39a, Twnk, Camta2, Acacb, Pdcd6ip, Cnbd2, Mmgt1, Dynlt2b, Magi1, Ggact, Syne1, Grk2, Fbxl18, Hnrnpr, Tbc1d2, Arl5c, Arhgap35, Actn1, Kcmf1, Klhl42, Mrpl24,
Slc1a2, Crtc2, Adar, Mael, Peg3, Nr4a1, Grk6, Spice1, Dnali1, Znrf2, Treml1, Trim35, Flt3, D930020B18Rik, Rnase4, Rrp9, Slc68a1, Mga, Ppp6c, Snx32, Ssu72, Galnt11, Scamp3, Prrc2b, Ptgs2,
Klf3, Snx10, Kidins220, En2, Grn, Tmem217, Nckap1, Smg6, Atp5pd, Abca17, Ncoa4, Zfp316, Poldip2, Zc3hc1, Atp5mf, Thrap3, Pank1, Rps12, Tha1, Scyl1, Nsun4, Psmc1, Pcdh18, Wdr31, Ccdc180,
Eid1, Chmp6, Cmc1, Tbc1d25, Twf2, Lcorl, Alad, Kctd4, Albfm1, Cdkn2aip, Cct3, Use1, E2f1, Cuedc1, Hook2, Aimp2, Smim30, Trappc2l, Slc66a2, Slc61a1, Fam53a, Cndp2, Atp6v0e, Mgat1, Ncaph,
Bsdc1, Cnr1, Hacl2, Hopx, Trim63, Cd28, Rin2, Mims1, Dedd, Tfam, Xab2, Prdx3, H1f2, Syce2, Azin1, Sidt2, Pnlip, Adamts17, Gtf2e1, Srxn1, Rpusd4, Dkc1, Lap3, Mtnap1, Slc17a9,
Zkscan14, Dnah17, Mrgbp, Emilin1, Pcbp3, Drc1, Slx4, Zfp420, Irf2bp2, Pitpnb, Commd1, Zfp619, Nemp1, Nphp1, Palm, Ubxn4, Gmpr, Lamtor5, Slc60a1, Slc25a33, Gnai2, Cimap1a, Mast4, Acad11, Usp6nl,
Mien1, Ubxn10, Xntrpc, Wdr89, Ilrun, Ipo9, Kcnn1, Synrg, Sertad1, Actr5, Aga, Aloxe3, Cdk5, Aup1, Icam2, Mark3, Aarsd1, Slc11a1, Myo19, Ptprs, Cdk9, Polr3b, Snapin, Sprr1a, Rnf4,
Gnl3, Psme3, Atl3, Picalm, Fam90a1b, Tada2a, Ppp3ca, Srrm1, Cyth4, Gpaa1, Rapgefl1, Gata3un, Sharpin, Igfals, Gm4861, Urod, Ppm1l, Cdc5l, Cmklr1, Bcat1, Satb2, Exoc6b, Xrcc4, Tatdn2, Ube2f,
Luc7l3, Extl2, Slc35b4, Nip7, Dynlt1, Ola1, Sprn, Hdac6, Nsmaf, Chrna7, Esr2, Ppp1r35, Ube2b, Csnk1g2, Slc35e3, Sir2l1, Zbtb35, Rdh12, Tceal1, Ccm2l, Frmd6, Slc1a4, Letm1, Chek2, Dhrs11,
Homer1, Slc25a39, Zfp943, Myo1h, Gtf2h5, Batf, Pitx3, Mob1b, Usp38, Gamt, Coxfa4l2, Scn3b, Atp6v1e1, Ercc6, Ppil4, Arhgef10, Zc3h3, Snrpg, Fam107b, Unc45b, Vps18, Pkib, Sfmbt1, Klhl38, Pdha1,
Large1, Fzd3, Snrpf, Tmem167, Atp7b, Tex10, Bhlhe41, Aar2, Fkbp10, Epm2aip1, Gpatch8, Vamp4, Fbxl20, Pwp2, Zbtb7a, Pax5, Hspbap1, Hnrnpul2, Kmt2b, Tbc1d16, Aldh9a1, Tet3, Eif2a, Adnp2, Irag2,
Lrp1, Hoxd4, Zfp691, Fhip2a, Pitpnm3, Cdkn2a, Slc8b1, Tnfaip3, Chn2, Cabyr, Dnttip1, Atp6v0b, Rpa1, Aknad1, Asphd2, Map2k2, Asah1, Ctsz, Mier2, Slc1a7, Fuca1, Ctf1, Kbtbd7, Elovl5, Atp6v0c,
Rbm4b, Inf2, Tshz1, Nup88, Desi1, Rxylt1, Mafg, Gm43720, Brf2, Adam22, Zfp82, Scai, Polb, Prkaca, Mymk, Ttc21b, Ankrd63, Hdhd2, Faf1, Phf23, Cox6b1, Btf3l4, Pnpla7, Cpsf7, Arap1,
Slc29a1, Mysm1, Homez, Nr3c2, Nln, Optn, Col15a1, Slco2b1, Rdh11, Fbxo17, Eif2b4, Hyal1, Rab15, Prkcsh, Nmrk2, Mrps18a, Arf6, Lrmda, Hmga1, Lpin2, Sltm, Ccdc85b, Specc1, Usp31, Cstdc2,
Smad2, Skap2, L2hgdh, Chrna1, Fam20a, Mtg1, Tti2, Psmd2, Tenm4, Acoxl, Igfbp2, Snx8, Cyp4f17, Gtse1, Pip4k2c, Gm43302, Atp6v1a, Hacd3, Stx8, Itgbl1, Rin3, Acaca, Hook1, H2bc12, Taf5,
H1f8, Ube3a, Slc72a1, Eif2b5, Jakmip1, Ranbp17, Odf2, Carinh, Mettl25, Actr8, Myoc, Misfa, Hdac8, Tomm22, Hcls1, Batf3, Tgif1, Prr9, Tpp2, Tpi1, Aifm1, Anln, Kdsr, Cog8, Rpl23,
Ooep, Prpsap1, Epha4, Gm867, Suz12, Slc38a7, Ppil6, Dot1l, Vash2, Cul9, Idnk, Zfp526, Vps45, Zbed6, Dagla, Mtfr1, Srl, Pld3, Mylip, Cfap45, Snx3, Washc5, Naa60, Tdp2, Nnt,
Arhgef19, Naa80, Abcc10, Me2, Adcy1, Septin3, Kif1a, Gpatch4, Crb1, Tbrg1, Taf6, Lats1, Cers6, Wdr24, Timm8a1, Pgs1, Ybx2, Topors, Dmac2l, Rgs2, Cnp, Troap, Kbtbd4, Meak7, Srsf6,
Lmf1, Gucd1, Sufu, Ubr5, Spmip7, Mettl2, Tex12, Cdk8, Lgals9, Pigw, Pag1, Lrrc71, Cep162, Nup35, Pcbp1, Csgalnact2, Ogfod1, Tef, Tspyl4, Dbp, Gm20422, Tlr4, Pde4d, Hectd3, Tet2,
Arl4a, Ccdc97, Ccdc40, Cmklr2, Pimreg, Cln5, Lpar2, Prune2, Il1rn, Zfyve16, Ndufs8, Ccdc192, Zfp687, Arl2, Zic1, Phtf2, Med7, Acsf3, Shroom3, Dip2a, Me3, Eef1b2, Igf2bp1, Ppp1r10, Hoxb1,
Zfp36, Sub1, Mrpl34, Arhgap12, Armc1, Egln2, Borcs8, Ice2, Vac14, Snapc1, Ufsp2, Kctd5, Acd, Mvb12b, Cep20, Bms1, Tigd5, Mrpl54, Ppil3, Commd10, Map2k1, Zbtb47, Ptgr2, Ankrd13a, Tmem9b,
Cpt1a, Agfg1, Mapk8ip3, Ank2
